Organism: Mus musculus
Source: MSigDB 2026.2.Mm, GO biological process

Members (14):
Fgfr1, Taf10, Tead1, Yap1, Dand5, Nodal, Tead2, Mesp1, Smad2, Bmpr1a, Cited2, Smo, Foxf1, Shh

Gene list: GOBP_LATERAL_MESODERM_DEVELOPMENT
lateral mesoderm development
Exact source: GO:0048368
